# U2-type catalytic step 2 spliceosome

Organism: Caenorhabditis elegans
Source: Gene Ontology annotations
Aspect: cellular component
Evidence codes: IBA biological aspect of ancestor

A spliceosomal complex that contains the U2, U5 and U6 snRNPs bound to a splicing intermediate in which the first catalytic cleavage of the 5' splice site has occurred. The precise subunit composition differs significantly from that of the catalytic step 1, or activated, spliceosome, and includes many proteins in addition to those found in the U2, U5 and U6 snRNPs.

Genes annotated directly: part of, IBA (4):
- rbm-22 (Pre-mRNA-splicing factor RBM22)
- syf-1 (Pre-mRNA-splicing factor SYF1)
- eftu-2 (Tr-type G domain-containing protein)
- syf-3 (Pre-mRNA-splicing factor Syf1/CRNKL1-like C-terminal HAT-repeats domain-containing protein)

Identifier: GO:0071007
Synonyms: major catalytic step 2 spliceosome
Parent terms: is a U2-type spliceosomal complex; is a catalytic step 2 spliceosome
